Organism: Homo sapiens
Source: miEAA, miRPathDB Reactome mature

microRNAs (24):
- hsa-miR-107
- hsa-miR-1181
- hsa-miR-125a-5p
- hsa-miR-135a-5p
- hsa-miR-135b-5p
- hsa-miR-140-5p
- hsa-miR-145-5p
- hsa-miR-146a-5p
- hsa-miR-148a-3p
- hsa-miR-152-3p
- hsa-miR-154-5p
- hsa-miR-181a-5p
- hsa-miR-196b-5p
- hsa-miR-199a-5p
- hsa-miR-200a-3p
- hsa-miR-203a-3p
- hsa-miR-206
- hsa-miR-323a-3p
- hsa-miR-34a-5p
- hsa-miR-34c-5p
- hsa-miR-4524a-5p
- hsa-miR-4524b-5p
- hsa-miR-503-5p
- hsa-miR-624-3p

microRNA set: Transcriptional regulation of pluripotent stem cells
